Organism: Dictyostelium discoideum
Source: Gene Ontology annotations
Aspect: cellular component
Evidence codes: IBA biological aspect of ancestor; IEA electronic annotation

Genes annotated directly (3):
- DDB_G0278709 (hypothetical protein): is active in, IBA | located in, IEA
- ggtA (UDP-glucose glycoprotein alpha-glucosyltransferase): located in, IEA
- rab24 (Rab GTPase): located in, IEA

Genes annotated directly: is active in, IBA (5):
- copG (adaptin N-terminal domain-containing protein)
- DDB_G0271968 (hypothetical protein)
- empA (hypothetical protein)
- empB (hypothetical protein)
- empC (hypothetical protein)

Further genes annotated to more specific terms (4):
- DDB_G0269942 (hypothetical protein)
- DDB_G0278643 (hypothetical protein)
- DDB_G0280993 (DUF1692 family protein)
- ergic3

GO term: endoplasmic reticulum-Golgi intermediate compartment
A complex system of membrane-bounded compartments located between endoplasmic reticulum (ER) and the Golgi complex, with a distinctive membrane protein composition; involved in ER-to-Golgi and Golgi-to-ER transport.
Identifier: GO:0005793
Synonyms: EGTC; endoplasmic reticulum-Golgi transport container; ER-Golgi intermediate compartment; ER-Golgi transport container; ERGIC; pre-Golgi intermediate compartment
Parent terms: is a intracellular membrane-bounded organelle; part of cytoplasm
Child terms with annotated genes: endoplasmic reticulum-Golgi intermediate compartment membrane (3); TRAPPI protein complex (1)
